microRNA: hsa-miR-505-3p
Species: Homo sapiens
Database: ENCORI (starBase), predicted sites supported by Argonaute CLIP-seq

Targets (755):
CALM3, CSNK2A2, GOLGA4, ATP5MC1, AL121758.1, AIRIM, EEF1E1, PDXK, CREBZF, NET1, GRK3, AL096711.2, AMMECR1L, DNM1L, CAMKK1, LPGAT1, HMGB1, GTPBP4, ITGB3, RIF1, GNL3L, RBM12, FOXK1, ZNF14, FBXO45,
UQCR10, EIF4H, VEZF1, CLN8, STT3B, RETREG2, GPR107, SETD5, JAK1, SDCBP, FHIP2A, NPTX1, DCAF16, PIKFYVE, DIS3, PPHLN1, RBM6, CNST, HACD3, PLEKHG4, NXPE3, FAM107B, CNOT4, CNIH1, ZSCAN25,
RALB, RRP1B, MTDH, CENPU, CALD1, LMNB2, CDKN1B, RDH10, LYNX1-SLURP2, LDLR, PGRMC2, GGPS1, CAP1, YBX1, PRPF8, CTNNBL1, HMGA2, NIFK, ZNF33B, BAHD1, INTS6, KMT2A, DYRK1A, RPIA, EDEM1,
AJUBA, ZBTB34, TCF7L2, NDUFC2, ZNF322, RPL26, MORF4L1, RPRD2, CDS1, COL4A6, ADAR, IRX4, IFNAR2, HNRNPA1, ANAPC11, PSD3, NCBP1, TBK1, KIAA1958, TMPO, ARHGEF17, SLC31A1, DENND4C, NT5DC3, SCD,
MYT1L, FLRT3, DNAJB9, QSER1, ERC1, DVL3, PTAR1, SMARCD1, CA2, DDX3Y, TBC1D14, UBC, MTMR9, AGRN, CANX, ARF6, USP22, CLIC4, APBB2, SETD7, RTL6, EIF2S2, LRATD2, NFYA, EPG5,
BCAT1, PGS1, MSI2, OGA, TIMP3, RAB3IP, YTHDF3, TMEM168, SETD3, DNAJB4, ISY1, HOOK1, CDV3, GATD1, SNTB1, ARHGAP29, UBE2D3, RCOR1, LIN7C, CPEB2, CNOT8, TRIB2, MBTD1, CMTM6, SPECC1L,
PNMA2, VPS54, SLC23A2, PEG10, PCGF5, SHMT1, ZNF704, CELF1, VLDLR, FNIP2, TXNDC15, MSANTD4, MAP4, PAFAH1B1, PAICS, RIOK1, MED9, SEPTIN7, LAMP1, SPIN1, C1orf52, MAP2K6, CALM1, PPP2CA, PSMD10,
ANOS1, ZFX, THBS1, CAMKK2, NCOA2, CRKL, RNF157, C5orf15, VAPB, MZT1, OLFM3, SLC2A3, PTGER4, N4BP3, DOK4, ANKRD10, ABCC5, ZFP36L1, MTURN, ZBTB39, SLC6A15, HNRNPH3, VSTM2A, NAV2, STXBP5,
SLC38A1, PUM2, SLC39A6, KIAA1549L, LIN28B, AP000295.1, PNN, PSMB2, MYO10, MRPL19, RAI14, PLS3, POLR2D, HAS2, TTC13, CEMIP2, RADX, PIP4K2C, DNAJB1, CRLF3, DGCR2, CSNK1G1, LDOC1, KLC1, DNAJC30,
VPS18, ATP6V1G1, MRPS16, SPECC1, UBL3, SP1, TMEM47, UXS1, UBE4A, TMOD3, HOXD3, TRERF1, FMR1, ZNF248, INKA2, C2orf68, RBM33, CMTM4, OTUD3, ZNF197, TK1, ZMYND11, CDC42SE2, GBF1, SRSF12,
IGF1R, IQCJ-SCHIP1, NUDT21, MEIS2, PREP, C9orf72, ATP9A, ARPIN, BTLA, TPD52L2, SRF, MALL, FEM1C, RNF41, SRSF5, MYH9, WDR82, HELLS, RFTN2, HNRNPAB, HDAC4, ASPH, KIAA1191, ATP5PB, EDIL3,
TMED9, HYCC2, ANTXR1, FLI1, TCF4, ASH1L, ATL3, BOD1L1, OXR1, SUZ12, INHBB, RRP15, AZIN1, ATPAF1, PRPF39, TACC1, TMEM203, MAPK1, PTBP2, TNRC6B, THUMPD1, OVOL1, YWHAG, JMY, RBM4B,
HDGF, EEF1A1, HK1, STAT3, SUB1, TNKS2, PDP1, ZNF529, CCDC6, HDGFL3, CEPT1, PPP2R5A, MYCN, PJA2, LYNX1, HNRNPDL, FOXK2, KLHL21, U2SURP, LDLRAD4, TRPS1, HIPK1, MAP3K3, SAMD8, TANC2,
PMP22, RPS6KA3, HMOX1, HNRNPA3, ELL2, TSLIG2, SMG1, RABGAP1, F3, NTRK2, PPARGC1B, TM9SF3, BCL2L11, UBN2, MTHFD2, SRXN1, CIAO1, NT5E, NR6A1, CBX5, VAPA, SON, PAFAH1B2, KBTBD6, TXNDC5,
AKAP11, KCTD20, PNMA8A, PHF10, PLOD1, CREBRF, GRB2, ZNF664, CTCF, SLC25A36, ARL5A, FBXO11, ZNF275, SOX5, CLDN1, EPS15, EIF2AK1, EP300, NCEH1, TRIM37, SMPD1, ERGIC1, GBP3, IDI1, MEF2D,
ISOC1, AKAP8, IREB2, POLR2K, TTBK2, CCND1, SLC41A3, ELAVL1, SPIN4, ZNF326, ZNF385B, MINDY2, KLF11, MAFG, PLEKHB2, SPECC1L-ADORA2A, WDR1, BLOC1S5-TXNDC5, FSTL1, HSPA12A, AHR, SEC24A, SH3BP4, PGK1, PFKFB2,
MED13L, ACBD3, ZC3HAV1, USP10, TBL1XR1, APLP2, ZFR, RRBP1, IHH, PRP4K, FBXL4, TMEM130, CPD, API5, CLSTN1, RAB6A, CSNK1A1, USP9X, DBNL, SEC63, CHST3, AP002748.5, ZNF292, ATP5F1D, TJAP1,
BAIAP2L1, NUDT19, BCL7A, TMED10, LCLAT1, NR1D2, KRT17, GRAMD2B, BACH1, CAB39, PPP1R3B, CD99L2, SYNJ2, MAP1A, GFM1, MTARC1, ASF1A, ADORA2B, FBXW11, VMP1, GUCD1, MED14, MAGED1, MYLIP, VBP1,
GEMIN5, VPS13C, FST, NEDD4L, ZNF655, FYTTD1, CALCOCO2, RBM38, ANO6, PXDN, MRPL13, PKD2, BAZ2A, ZBTB18, WDR26, RFC1, PGR, ARL13B, HDLBP, USP3, PANX1, DCTN5, GOLPH3, CHEK1, ANP32E,
RBSN, ARID4B, KIF21A, RAPGEF6, LSM14A, RPTOR, SERTAD2, FBXO10, MAEA, TEAD1, BCL11B, SHC1, NCK2, ATP2B1, G3BP2, GAR1, WSB1, UCP2, SMAD6, PTPRE, MFN1, KDR, ELF1, PTTG1IP, NCOA3,
EBAG9, CTDSPL, DPY19L4, LRRFIP1, STC2, MIMS2, NUAK1, KLF7, ANKRD13C, MORF4L2, PTN, YWHAB, SLC26A1, CPT1A, PPP2R5C, DBN1, ZBTB7A, PERP, OSTM1, SF1, BBS1, GAB1, ACVR2B, RNF138, CCPG1,
SNRPD2, CMIP, CHORDC1, CENPA, PYURF, DNAJB14, GAN, MAN1A1, MKNK2, GLS, AC008695.1, VKORC1L1, MIPOL1, PYGB, EEF2K, USP32, PALM2AKAP2, ANKH, JAM3, AFF4, DENND3, PANK2, SEC24B, QKI, CPSF7,
PRRG1, UBE2G1, DUSP7, RPS6KB1, SLC30A7, CELSR1, LBH, DPYSL2, DIP2A, HEY1, HMGB3, LIMS1, PDPK1, TNPO1, GLE1, PUDP, TADA2B, EIF4EBP2, GSE1, LAMC1, ATP5PO, PGAP1, CCND2, EPDR1, HSPD1,
TNS3, PBX3, BST2, VGLL3, KLF6, OPA1, AL135905.2, NPC1, PTPN11, AHCTF1, NAB1, BMP2, SNU13, IRF4, CBR1, PRDM4, CALCRL, NFIX, RCC2, SCAF11, SECISBP2L, LSM12, ZNF675, PLOD2, NSG2,
SNRK, MSH6, AXIN2, TRAPPC4, TMEM243, MCL1, IL6ST, SPTY2D1, LYST, USP47, DNAJC5, ASXL1, GTF2E1, TM9SF2, IKZF2, ZKSCAN1, SDE2, SNX27, PRPF40A, ATP6AP2, ZMIZ1, NDC1, GXYLT1, CBL, GRWD1,
MSN, APMAP, ATRNL1, LDLRAP1, YDJC, VPS41, WDR37, CDC14A, UPF2, EHMT1, CHP1, NPLOC4, ATE1, DDX17, ITGA5, PBRM1, NOVA1, SPINDOC, MBNL1, MAPKAPK2, PLK2, USP6, MDM2, PRUNE1, SLC7A14,
COX15, HBP1, TMED3, SRSF10, MAPK1IP1L, AQP4, KCTD12, PCNX4, DCTN4, PTP4A1, RUBCN, PPP2R1B, RAP2A, RFX7, HSP90AA1, UBXN2B, ABL2, CFAP97, ZBTB38, WDR3, KLF9, LPIN2, EPC1, TACC2, EDEM3,
RMI2, H3-3B, EIF1AX, TSPYL5, SCHIP1, ZNF12, CBX6, TWF1, GLYR1, TGOLN2, GID4, TAX1BP1, BBX, POGZ, TP53INP1, PCSK1, PARP12, NUCKS1, PER2, SCML1, YOD1, DCUN1D2, PEX19, GLCE, MYO18A,
UBFD1, DCP2, CHD1L, RNF8, ITGAV, OTUD4, IP6K1, CGNL1, GINS3, CCNE1, NDOR1, TRIM2, PISD, MARK1, TTC9, ATG5, TMEM41B, MIER1, PTPDC1, IRF2BP2, PCNX1, AGPAT5, DHX15, VCAN, ABI2,
KIAA0408, ARHGAP5, SPATA13, STK38, CD55, MYH10, PHLDA1, FRS2, GRIA2, TTL, SCRN1, LARS2, SYAP1, RPS21, ITPRID2, VEGFA, PTBP1, RGS3, DAPK1, THSD7B, ZNF706, CXXC1, KHNYN, CADM1, TEX261,
DOCK4, STC1, PDGFRA, SCFD1, PIGY
